regulation of DNA-templated transcription elongation
Candida dubliniensis CD36, Gene Ontology annotations

Any process that modulates the frequency, rate or extent of transcription elongation, the extension of an RNA molecule after transcription initiation and promoter clearance by the addition of ribonucleotides catalyzed by a DNA-dependent RNA polymerase.

Identifier: GO:0032784
Synonyms: regulation of DNA-dependent transcription, elongation; regulation of DNA-templated transcription, elongation; regulation of transcription elongation, DNA-dependent
Parent terms: is a regulation of DNA-templated transcription
Regulates: regulates DNA-templated transcription elongation
Child terms with annotated genes: positive regulation of DNA-templated transcription, elongation (2); regulation of transcription elongation by RNA polymerase II (2)
Aspect: biological process
Evidence codes: IEA electronic annotation

Genes annotated directly (1):
- SPT5 (transcription elongation factor): acts upstream of or within, IEA

Further genes annotated to more specific terms (2):
TFG1, ESS1
